GOBP_HISTAMINE_PRODUCTION_INVOLVED_IN_INFLAMMATORY_RESPONSE
Homo sapiens, MSigDB 2026.2.Hs, GO biological process

histamine production involved in inflammatory response

Exact source: GO:0002349

Members (8):
- BTK (Bruton tyrosine kinase)
- LYN (LYN proto-oncogene, Src family tyrosine kinase)
- PLA2G3 (phospholipase A2 group III)
- SLC18A2 (solute carrier family 18 member A2)
- SNAP23 (synaptosome associated protein 23)
- SNX4 (sorting nexin 4)
- VAMP7 (vesicle associated membrane protein 7)
- VAMP8 (vesicle associated membrane protein 8)
